Gene set: hsa-miR-371b-3p
Species: Homo sapiens
Database: Harmonizome dataset TargetScan Predicted Nonconserved microRNA Targets
Link: http://www.targetscan.org/cgi-bin/targetscan/vert_70/targetscan.cgi?mirg=hsa-miR-371b-3p
Set type: microRNA
Association: target gene-microRNA associations predicted using nonconserved miRNA seed sequences
Measurement: association by computational motif search

Genes (250):
HDDC2, IFNA8, PITX2, HOMEZ, NFATC2, COPS6, C19orf48P, FMNL3, VAX1, TMEM236, TRIM35, AARD, SLC24A1, SLC35A3, CFAP161, TYK2, FEZ2, TNFRSF13C, HEPHL1, YRDC, HUNK, PPM1E, PPP2CA, CARD10, PCNT,
EGFLAM, CC2D2B, SEMA3D, FAM53B, CCDC137, OR2H1, SLC37A4, ARGFX, TBC1D30, BANK1, CCDC13, GAA, KRTAP10-12, GALNT10, ENTREP3, NEMP2, SEMA7A, S100B, CLIC5, NTRK2, NAALADL1, ULK3, FBXL3, F2R, PXT1,
MIGA2, TCAP, LSM5, HES6, RAB36, ZNF529, KCNJ2, CHRNA3, HAND2, IFITM5, LMOD1, UBTD1, GPAT4, ZNF2, PTPRG, BDH2, ATXN1, KMO, HOXC13, MMP3, HOXB4, CDC14A, MOB1B, GALK2, RASAL1,
GLYATL1, TMEM25, HESX1, NFKBIB, CRHR1, POLR2K, EHBP1L1, ADH5, PARP1, GPR137B, LINC02915, BNIP2, TIPARP, NDUFAF7, RPS6KL1, FAM110C, APOOL, ZNF69, RHOXF2, SFR1, VPS28, C1QTNF3, TSPAN17, TMEM135, LHPP,
SLC23A2, RHOXF2B, TEDDM1, SEC24A, GIPC2, RBM22, MAP6D1, CRMP1, PRSS35, IPO5, USP33, ASPH, NANP, NRBP1, CCDC14, GNG4, MBNL1, SLC27A1, SUDS3, COLGALT1, CDK5R1, RBL1, RAD51B, ERVMER34-1, ZNF106,
CDCA8, PLXNC1, GPR183, NAA25, LHFPL1, NCKAP5, UBTF, DMRTB1, COX6C, GALNT17, HOXB2, AIFM2, SCG3, BRIP1, SLC67A2, PAM, ZSWIM4, PM20D1, PRNP, INHBE, GOLGA6A, SORCS3, GOLGA6B, CRYBG1, ANKRD49,
FUCA2, TBC1D8, FCMR, MRTO4, RTCA, GMEB1, HEYL, GLYAT, CYP7B1, STRBP, EIF1AD, RPGR, TASOR, C6orf132, G6PC1, SNRNP200, TMEM80, UCHL5, C3orf70, DNAL1, RIC8B, FNIP2, FBXO39, PITPNB, TRMT10A,
GHSR, CLEC14A, TMOD2, C3AR1, SSTR5, MYD88, TMCC2, CISH, SYNGR2, PAQR8, UVSSA, BTN2A1, S100A4, PTPRD, ODF2L, TTC23, ACACB, NCAPH, KRT85, PWWP2A, OR2C3, SLC34A2, COL25A1, PRDM2, MRPL50,
EPB41L4A, ZSWIM5, GOLGA6D, MRPL30, IDI2, MTFR1, PHACTR2, PEAR1, TAPT1, ELL3, C7, GPR4, ABCG4, GBP3, PTGER4, TOMM6, TNPO3, GPI, TPM3, SPRYD3, DCAF12L1, CLDN3, TLR2, LSMEM1, CAB39,
DDA1, CD68, GCNT2, WNT3A, TRIM66, SLC6A19, CDCP1, GRIA3, CHGB, POLR2D, HEPACAM, SDR9C7, THAP11, KAT14, SCMH1, IL10RA, CMPK1, TRPM6, IFT81, RIGI, UBR5, ZNF286A, SCAI, CLCN6, C6orf120
